Organism: Homo sapiens
Source: DSigDB
Evidence: PubChem bioassay activity

Targets (3):
- AHR (aryl hydrocarbon receptor): AhR Potency (uM) 28.1796 uM; Potency 29.8493 uM
- ESR1 (estrogen receptor 1): Potency 21.3138 uM; Ratio Potency (uM) 22.5546 uM; Potency 26.6032 uM
- AR (androgen receptor): Potency 26.6032 uM

Compound: afloqualone
